Set: Akinetic-Rigid Variant Of Huntington Disease
Species: Homo sapiens
Database: Harmonizome dataset DisGeNET Gene-Disease Associations
Link: https://www.disgenet.org/browser/0/1/0/C0751207
Set type: disease
Association: gene-disease associations curated from genetic association studies
Measurement: genetic association by data aggregation from genome-wide association and other genetic association studies

Genes (12):
FAAH, CNR1, DIABLO, HTT, SLC29A1, IP6K2, MAOA, RCAN1, OGG1, AIFM1, GDNF, MAOB
